Gene list: ADCYAP1
Species: Homo sapiens
Database: Enrichr library BioPlex 2017
Set type: proteins that physically interact with the named protein or belong to its complex
Resource: http://bioplex.hms.harvard.edu/

Genes (17):
- TIMM10B (translocase of inner mitochondrial membrane 10B)
- TIMM10 (translocase of inner mitochondrial membrane 10)
- GCC2 (GRIP and coiled-coil domain containing 2)
- PCSK1N (proprotein convertase subtilisin/kexin type 1 inhibitor)
- ARMC8 (armadillo repeat containing 8)
- NUCB1 (nucleobindin 1)
- GGPS1 (geranylgeranyl diphosphate synthase 1)
- PPP4R3A (protein phosphatase 4 regulatory subunit 3A)
- STK4 (serine/threonine kinase 4)
- SAV1 (salvador family WW domain containing protein 1)
- CLNS1A (chloride nucleotide-sensitive channel 1A)
- AMD1 (adenosylmethionine decarboxylase 1)
- STK3 (serine/threonine kinase 3)
- APBB2 (amyloid beta precursor protein binding family B member 2)
- COPRS (coordinator of PRMT5 and differentiation stimulator)
- CETN3 (centrin 3)
- PXDN (peroxidasin)
